sensitive to X-rays and rapamycin during vegetative growth.
Schizosaccharomyces pombe, PomBase single-locus phenotype annotations

A cell phenotype observed in the vegetative growth phase of the life cycle in which cells show increased sensitivity to a combination of X-rays and ramapycin.

Identifier: FYPO:0009064
Synonyms: decreased vegetative cell population growth when treated with rapamycin and X-rays
Parent terms: is a increased sensitivity to chemical during vegetative growth; is a sensitive to stress during vegetative growth

Genes whose perturbation gives this phenotype (276):
- acb1: acb1delta (deletion, cell growth assay) PMID:37787768
- ace2: ace2delta (deletion, cell growth assay) PMID:37787768
- ada1: ada1delta (deletion, cell growth assay) PMID:37787768
- ade2: ade2delta (deletion, cell growth assay) PMID:37787768
- ade3: ade3delta (deletion, cell growth assay) PMID:37787768
- ade4: ade4delta (deletion, cell growth assay) PMID:37787768
- agn1: agn1delta (deletion, cell growth assay) PMID:37787768
- ago1: ago1delta (deletion, cell growth assay) PMID:37787768
- aim22: aim22delta (deletion, cell growth assay) PMID:37787768
- alg5: alg5delta (deletion, cell growth assay) PMID:37787768
- alg6: alg6delta (deletion, cell growth assay) PMID:37787768
- apl2: apl2delta (deletion, cell growth assay) PMID:37787768
- apn2: apn2delta (deletion, cell growth assay) PMID:37787768
- arf6: arf6delta (deletion, cell growth assay) PMID:37787768
- arp5: arp5delta (deletion, cell growth assay) PMID:37787768
- ask1: ask1delta (deletion, cell growth assay) PMID:37787768
- atg24 (autophagy associated protein Atg24): atg24delta (deletion, cell growth assay) PMID:37787768
- atp2: atp2delta (deletion, cell growth assay) PMID:37787768
- bdc1: bdc1delta (deletion, cell growth assay) PMID:37787768
- bdf2: bdf2delta (deletion, cell growth assay) PMID:37787768
- bot1: bot1delta (deletion, cell growth assay) PMID:37787768
- brc1: brc1delta (deletion, cell growth assay) PMID:37787768
- bst1: bst1delta (deletion, cell growth assay) PMID:37787768
- caf1: caf1delta (deletion, cell growth assay) PMID:37787768
- cdc73: cdc73delta (deletion, cell growth assay) PMID:37787768
- cgs2: cgs2delta (deletion, cell growth assay) PMID:37787768
- chk1: chk1delta (deletion, cell growth assay) PMID:37787768
- cig1: cig1delta (deletion, cell growth assay) PMID:37787768
- ckk2: ckk2delta (deletion, cell growth assay) PMID:37787768
- clg1: clg1delta (deletion, cell growth assay) PMID:37787768
- clr1: clr1delta (deletion, cell growth assay) PMID:37787768
- clr2: clr2delta (deletion, cell growth assay) PMID:37787768
- cnp3: cnp3delta (deletion, cell growth assay) PMID:37787768
- coa2: coa2delta (deletion, cell growth assay) PMID:37787768
- coq5: coq5delta (deletion, cell growth assay) PMID:37787768
- coq6: coq6delta (deletion, cell growth assay) PMID:37787768
- coq7: coq7delta (deletion, cell growth assay) PMID:37787768
- cpp1 (protein farnesyltransferase beta subunit Cpp1): cpp1delta (deletion, cell growth assay) PMID:37787768
- crb2: crb2delta (deletion, cell growth assay) PMID:37787768
- csk1: csk1delta (deletion, cell growth assay) PMID:37787768
- cti1: cti1delta (deletion, cell growth assay) PMID:37787768
- ctu1: ctu1delta (deletion, cell growth assay) PMID:37787768
- ctu2: ctu2delta (deletion, cell growth assay) PMID:37787768
- cul4 (CLRC complex subunit, cullin 4): cul4delta (deletion, cell growth assay) PMID:37787768
- cwf14: cwf14delta (deletion, cell growth assay) PMID:37787768
- cwf29: cwf29delta (deletion, cell growth assay) PMID:37787768
- cyp9: cyp9delta (deletion, cell growth assay) PMID:37787768
- dad1: dad1delta (deletion, cell growth assay) PMID:37787768
- dbl2: dbl2delta (deletion, cell growth assay) PMID:37787768
- dcc1: dcc1delta (deletion, cell growth assay) PMID:37787768
- dcd1: dcd1delta (deletion, cell growth assay) PMID:37787768
- dcn1: dcn1delta (deletion, cell growth assay) PMID:37787768
- dhm2: dhm2delta (deletion, cell growth assay) PMID:37787768
- dia4: dia4delta (deletion, cell growth assay) PMID:37787768
- dre4: dre4delta (deletion, cell growth assay) PMID:37787768
- dsc3: dsc3delta (deletion, cell growth assay) PMID:37787768
- dsc4: dsc4delta (deletion, cell growth assay) PMID:37787768
- duf89: duf89delta (deletion, cell growth assay) PMID:37787768
- efc25: efc25delta (deletion, cell growth assay) PMID:37787768
- elg1: elg1delta (deletion, cell growth assay) PMID:37787768
- eno101 (enolase): eno101delta (deletion, cell growth assay) PMID:37787768
- est1: est1delta (deletion, cell growth assay) PMID:37787768
- exo1: exo1delta (deletion, cell growth assay) PMID:37787768
- gap1: gap1delta (deletion, cell growth assay) PMID:37787768
- ght5: ght5delta (deletion, cell growth assay) PMID:37787768
- ght8: ght8delta (deletion, cell growth assay) PMID:37787768
- git1: git1delta (deletion, cell growth assay) PMID:37787768
- git11: git11delta (deletion, cell growth assay) PMID:37787768
- git3: git3delta (deletion, cell growth assay) PMID:37787768
- git5: git5delta (deletion, cell growth assay) PMID:37787768
- gpa2: gpa2delta (deletion, cell growth assay) PMID:37787768
- grn1: grn1delta (deletion, cell growth assay) PMID:37787768
- gsk31: gsk31delta (deletion, cell growth assay) PMID:37787768
- gtr1: gtr1delta (deletion, cell growth assay) PMID:37787768
- his1: his1delta (deletion, cell growth assay) PMID:37787768
- hob3 (BAR adaptor protein Hob3): hob3delta (deletion, cell growth assay) PMID:37787768
- hpz2: hpz2delta (deletion, cell growth assay) PMID:37787768
- hrr1: hrr1delta (deletion, cell growth assay) PMID:37787768
- hst4: hst4delta (deletion, cell growth assay) PMID:37787768
- hus1: hus1delta (deletion, cell growth assay) PMID:37787768
- ies2 (Ino80 complex subunit Ies2): ies2delta (deletion, cell growth assay) PMID:37787768
- ilv1: ilv1delta (deletion, cell growth assay) PMID:37787768
- imt3: imt3delta (deletion, cell growth assay) PMID:37787768
- ipk1: ipk1delta (deletion, cell growth assay) PMID:37787768
- iss10: iss10delta (deletion, cell growth assay) PMID:37787768
- ker1: ker1delta (deletion, cell growth assay) PMID:37787768
- kgd2 (dihydrolipoyllysine-residue succinyltransferase): kgd2delta (deletion, cell growth assay) PMID:37787768
- kin1: kin1delta (deletion, cell growth assay) PMID:37787768
- klp5 (kinesin-8 family plus-end directed microtubule motor Klp5): klp5delta (deletion, cell growth assay) PMID:37787768
- lam2: lam2delta (deletion, cell growth assay) PMID:37787768
- leu2: leu2delta (deletion, cell growth assay) PMID:37787768
- lip2: lip2delta (deletion, cell growth assay) PMID:37787768
- los1: los1delta (deletion, cell growth assay) PMID:37787768
- lsk1: lsk1delta (deletion, cell growth assay) PMID:37787768
- ltv1: ltv1delta (deletion, cell growth assay) PMID:37787768
- lys12: lys12delta (deletion, cell growth assay) PMID:37787768
- mas5: mas5delta (deletion, cell growth assay) PMID:37787768
- mbx1: mbx1delta (deletion, cell growth assay) PMID:37787768
- mde4: mde4delta (deletion, cell growth assay) PMID:37787768
- med1: med1delta (deletion, cell growth assay) PMID:37787768
- med13: med13delta (deletion, cell growth assay) PMID:37787768
- med18: med18delta (deletion, cell growth assay) PMID:37787768
- med20: med20delta (deletion, cell growth assay) PMID:37787768
- met16: met16delta (deletion, cell growth assay) PMID:37787768
- mfs3: mfs3delta (deletion, cell growth assay) PMID:37787768
- mhf1: mhf1delta (deletion, cell growth assay) PMID:37787768
- mhf2: mhf2delta (deletion, cell growth assay) PMID:37787768
- mid1: mid1delta (deletion, cell growth assay) PMID:37787768
- mim1: mim1delta (deletion, cell growth assay) PMID:37787768
- mpa1 (protein Mpa1): mpa1delta (deletion, cell growth assay) PMID:37787768
- mph1: mph1delta (deletion, cell growth assay) PMID:37787768
- mpr1: mpr1delta (deletion, cell growth assay) PMID:37787768
- mrpl1 (mitochondrial 54S ribosomal protein uL1m): mrpl1delta (deletion, cell growth assay) PMID:37787768
- mrpl50: mrpl50delta (deletion, cell growth assay) PMID:37787768
- mtf2: mtf2delta (deletion, cell growth assay) PMID:37787768
- mti2: mti2delta (deletion, cell growth assay) PMID:37787768
- mto1 (gamma tubulin complex linker Mto1): mto1delta (deletion, cell growth assay) PMID:37787768
- mub1: mub1delta (deletion, cell growth assay) PMID:37787768
- mus7: mus7delta (deletion, cell growth assay) PMID:37787768
- myo1: myo1delta (deletion, cell growth assay) PMID:37787768
- naa35: naa35delta (deletion, cell growth assay) PMID:37787768
- nbs1: nbs1delta (deletion, cell growth assay) PMID:37787768
- nhe1: nhe1delta (deletion, cell growth assay) PMID:37787768
- nop52: nop52delta (deletion, cell growth assay) PMID:37787768
- npr2: npr2delta (deletion, cell growth assay) PMID:37787768
- nrm1: nrm1delta (deletion, cell growth assay) PMID:37787768
- nse5: nse5delta (deletion, cell growth assay) PMID:37787768
- nup132 (nucleoporin, WD repeat Nup132): nup132delta (deletion, cell growth assay) PMID:37787768
- nup60: nup60delta (deletion, cell growth assay) PMID:37787768
- oct1: oct1delta (deletion, cell growth assay) PMID:37787768
- pabp: pabpdelta (deletion, cell growth assay) PMID:37787768
- pan3: pan3delta (deletion, cell growth assay) PMID:37787768
- pas1 (cyclin Pas1): pas1delta (deletion, cell growth assay) PMID:37787768
- pcc1: pcc1delta (deletion, cell growth assay) PMID:37787768
- pck2: pck2delta (deletion, cell growth assay) PMID:37787768
- pdk1: pdk1delta (deletion, cell growth assay) PMID:37787768
- pdp1: pdp1delta (deletion, cell growth assay) PMID:37787768
- pep3: pep3delta (deletion, cell growth assay) PMID:37787768
- pex19: pex19delta (deletion, cell growth assay) PMID:37787768
- pha2: pha2delta (deletion, cell growth assay) PMID:37787768
- pho2: pho2delta (deletion, cell growth assay) PMID:37787768
- pho84: pho84delta (deletion, cell growth assay) PMID:37787768
- pht1: pht1delta (deletion, cell growth assay) PMID:37787768
- pik3 (phosphatidylinositol 3-kinase Pik3): pik3delta (deletion, cell growth assay) PMID:37787768
- pka1: pka1delta (deletion, cell growth assay) PMID:37787768
- pmk1: pmk1delta (deletion, cell growth assay) PMID:37787768
- pnk1: pnk1delta (deletion, cell growth assay) PMID:37787768
- pom1: pom1delta (deletion, cell growth assay) PMID:37787768
- ppk6: ppk6delta (deletion, cell growth assay) PMID:37787768
- ppr3: ppr3delta (deletion, cell growth assay) PMID:37787768
- pre9: pre9delta (deletion, cell growth assay) PMID:37787768
- pro1: pro1delta (deletion, cell growth assay) PMID:37787768
- prz1: prz1delta (deletion, cell growth assay) PMID:37787768
- ptc2: ptc2delta (deletion, cell growth assay) PMID:37787768
- pub1: pub1delta (deletion, cell growth assay) PMID:37787768
- pxl1 (paxillin-like protein Pxl1): pxl1delta (deletion, cell growth assay) PMID:37787768
- pyp1: pyp1delta (deletion, cell growth assay) PMID:37787768
- qcr8: qcr8delta (deletion, cell growth assay) PMID:37787768
- rad1: rad1delta (deletion, cell growth assay) PMID:37787768
- rad16: rad16delta (deletion, cell growth assay) PMID:37787768
- rad17: rad17delta (deletion, cell growth assay) PMID:37787768
- rad2: rad2delta (deletion, cell growth assay) PMID:37787768
- rad26: rad26delta (deletion, cell growth assay) PMID:37787768
- rad3: rad3delta (deletion, cell growth assay) PMID:37787768
- rad31: rad31delta (deletion, cell growth assay) PMID:37787768
- rad50: rad50delta (deletion, cell growth assay) PMID:37787768
- rad57: rad57delta (deletion, cell growth assay) PMID:37787768
- rad8: rad8delta (deletion, cell growth assay) PMID:37787768
- rad9: rad9delta (deletion, cell growth assay) PMID:37787768
- rdp1: rdp1delta (deletion, cell growth assay) PMID:37787768
- reb1: reb1delta (deletion, cell growth assay) PMID:37787768
- rga7: rga7delta (deletion, cell growth assay) PMID:37787768
- rgp1: rgp1delta (deletion, cell growth assay) PMID:37787768
- rhp18: rhp18delta (deletion, cell growth assay) PMID:37787768
- ric1: ric1delta (deletion, cell growth assay) PMID:37787768
- rlc1: rlc1delta (deletion, cell growth assay) PMID:37787768
- rnc1: rnc1delta (deletion, cell growth assay) PMID:37787768
- rox3: rox3delta (deletion, cell growth assay) PMID:37787768
- rpa34: rpa34delta (deletion, cell growth assay) PMID:37787768
- rpl1102: rpl1102delta (deletion, cell growth assay) PMID:37787768
- rpl1201: rpl1201delta (deletion, cell growth assay) PMID:37787768
- rpl15: rpl15delta (deletion, cell growth assay) PMID:37787768
- rpl1702 (60S ribosomal protein uL22): rpl1702delta (deletion, cell growth assay) PMID:37787768
- rpl2001 (60S ribosomal protein eL20): rpl2001delta (deletion, cell growth assay) PMID:37787768
- rpl2002 (60S ribosomal protein eL20): rpl2002delta (deletion, cell growth assay) PMID:37787768
- rpl2102: rpl2102delta (deletion, cell growth assay) PMID:37787768
- rpl2301: rpl2301delta (deletion, cell growth assay) PMID:37787768
- rpl2702: rpl2702delta (deletion, cell growth assay) PMID:37787768
- rpl2801: rpl2801delta (deletion, cell growth assay) PMID:37787768
- rpl2802: rpl2802delta (deletion, cell growth assay) PMID:37787768
- rpl3202: rpl3202delta (deletion, cell growth assay) PMID:37787768
- rpl3601: rpl3601delta (deletion, cell growth assay) PMID:37787768
- rpl3703: rpl3703delta (deletion, cell growth assay) PMID:37787768
- rpl4301 (60S ribosomal protein eL43): rpl4301delta (deletion, cell growth assay) PMID:37787768
- rpl4302: rpl4302delta (deletion, cell growth assay) PMID:37787768
- rpm1: rpm1delta (deletion, cell growth assay) PMID:37787768
- rpn10: rpn10delta (deletion, cell growth assay) PMID:37787768
- rpp102: rpp102delta (deletion, cell growth assay) PMID:37787768
- rps101: rps101delta (deletion, cell growth assay) PMID:37787768
- rps1101: rps1101delta (deletion, cell growth assay) PMID:37787768
- rps1201: rps1201delta (deletion, cell growth assay) PMID:37787768
- rps1501: rps1501delta (deletion, cell growth assay) PMID:37787768
- rps1502: rps1502delta (deletion, cell growth assay) PMID:37787768
- rps1602: rps1602delta (deletion, cell growth assay) PMID:37787768
- rps1701: rps1701delta (deletion, cell growth assay) PMID:37787768
- rps2802: rps2802delta (deletion, cell growth assay) PMID:37787768
- rps402: rps402delta (deletion, cell growth assay) PMID:37787768
- rps403: rps403delta (deletion, cell growth assay) PMID:37787768
- ryh1: ryh1delta (deletion, cell growth assay) PMID:37787768
- saf1: saf1delta (deletion, cell growth assay) PMID:37787768
- scd2: scd2delta (deletion, cell growth assay) PMID:37787768
- sep1: sep1delta (deletion, cell growth assay) PMID:37787768
- sfr1: sfr1delta (deletion, cell growth assay) PMID:37787768
- sft1: sft1delta (deletion, cell growth assay) PMID:37787768
- sgf11: sgf11delta (deletion, cell growth assay) PMID:37787768
- shd1 (Sla1 family protein Shd1): shd1delta (deletion, cell growth assay) PMID:37787768
- sir1: sir1delta (deletion, cell growth assay) PMID:37787768
- ski3 (Ski complex TPR repeat subunit Ski3): ski3delta (deletion, cell growth assay) PMID:37787768
- smd3: smd3delta (deletion, cell growth assay) PMID:37787768
- spc34: spc34delta (deletion, cell growth assay) PMID:37787768
- SPOM_SPAC1039.08: soa1delta (deletion, cell growth assay) PMID:37787768
- SPOM_SPAC186.07C: SPAC186.07cdelta (deletion, cell growth assay) PMID:37787768
- SPOM_SPAC1B3.20: SPAC1B3.20delta (deletion, cell growth assay) PMID:37787768
- SPOM_SPAC1F12.10C: SPAC1F12.10cdelta (deletion, cell growth assay) PMID:37787768
- SPOM_SPAC227.17C: rea1delta (deletion, cell growth assay) PMID:37787768
- SPOM_SPAC27E2.11C: SPAC27E2.11cdelta (deletion, cell growth assay) PMID:37787768
- SPOM_SPAC607.02C (uncharacterized protein): SPAC607.02cdelta (deletion, cell growth assay) PMID:37787768
- SPOM_SPAP8A3.07C: aro3delta (deletion, cell growth assay) PMID:37787768
- SPOM_SPBC1604.03C: SPBC1604.03cdelta (deletion, cell growth assay) PMID:37787768
- SPOM_SPBC17A3.05C: SPBC17A3.05cdelta (deletion, cell growth assay) PMID:37787768
- SPOM_SPBC1A4.04: SPBC1A4.04delta (deletion, cell growth assay) PMID:37787768
- SPOM_SPBC557.02C: SPBC557.02cdelta (deletion, cell growth assay) PMID:37787768
- SPOM_SPBC9B6.11C: SPBC9B6.11cdelta (deletion, cell growth assay) PMID:37787768
- SPOM_SPCC18.17C: hsm3delta (deletion, cell growth assay) PMID:37787768
- SPOM_SPCC594.04C: SPCC594.04cdelta (deletion, cell growth assay) PMID:37787768
- SPOM_SPCC63.06: wdr89delta (deletion, cell growth assay) PMID:37787768
- SPOM_SPCC825.01: SPCC825.01delta (deletion, cell growth assay) PMID:37787768
- srb11: srb11delta (deletion, cell growth assay) PMID:37787768
- srs2: srs2delta (deletion, cell growth assay) PMID:37787768
- ssu72: ssu72delta (deletion, cell growth assay) PMID:37787768
- stc1: stc1delta (deletion, cell growth assay) PMID:37787768
- sti1 (chaperone activator Sti1): sti1delta (deletion, cell growth assay) PMID:37787768
- sur2 (sphingosine hydroxylase/sphingolipid delta-4 desaturase Sur2): sur2delta (deletion, cell growth assay) PMID:37787768
- sus1: sus1delta (deletion, cell growth assay) PMID:37787768
- svf1: svf1delta (deletion, cell growth assay) PMID:37787768
- swc5: swc5delta (deletion, cell growth assay) PMID:37787768
- swd22: swd22delta (deletion, cell growth assay) PMID:37787768
- swi3: swi3delta (deletion, cell growth assay) PMID:37787768
- syt22: syt22delta (deletion, cell growth assay) PMID:37787768
- tah18: tah18delta (deletion, cell growth assay) PMID:37787768
- tam6: dmo2delta (deletion, cell growth assay) PMID:37787768
- tea2: tea2delta (deletion, cell growth assay) PMID:37787768
- tea4: tea4delta (deletion, cell growth assay) PMID:37787768
- tef101: tef101delta (deletion, cell growth assay) PMID:37787768
- tef103: tef103delta (deletion, cell growth assay) PMID:37787768
- tip1: tip1delta (deletion, cell growth assay) PMID:37787768
- tls1: tls1delta (deletion, cell growth assay) PMID:37787768
- tma20: tma20delta (deletion, cell growth assay) PMID:37787768
- toe1: toe1delta (deletion, cell growth assay) PMID:37787768
- tos4: tos4delta (deletion, cell growth assay) PMID:37787768
- tpp1 (trehalose-6-phosphate phosphatase Tpp1): tpp1delta (deletion, cell growth assay) PMID:37787768
- trm1: trm1delta (deletion, cell growth assay) PMID:37787768
- trm61: trm61delta (deletion, cell growth assay) PMID:37787768
- trm8: trm8delta (deletion, cell growth assay) PMID:37787768
- trm82: trm82delta (deletion, cell growth assay) PMID:37787768
- tsr401: tsr401delta (deletion, cell growth assay) PMID:37787768
- uap1: uap1delta (deletion, cell growth assay) PMID:37787768
- uba42: uba42delta (deletion, cell growth assay) PMID:37787768
- ubc13: ubc13delta (deletion, cell growth assay) PMID:37787768
- ubp14: ubp14delta (deletion, cell growth assay) PMID:37787768
- ubx2: ubx2delta (deletion, cell growth assay) PMID:37787768
- vps66: vps66delta (deletion, cell growth assay) PMID:37787768
- vps71: vps71delta (deletion, cell growth assay) PMID:37787768
- wsp1: wsp1delta (deletion, cell growth assay) PMID:37787768
- yox1: yox1delta (deletion, cell growth assay) PMID:37787768
- ypa1: ypa1delta (deletion, cell growth assay) PMID:37787768
